Organism: Rattus norvegicus
Source: Gene Ontology annotations
Aspect: biological process
Evidence codes: IDA direct assay; IEA electronic annotation; ISO sequence orthology

Genes annotated directly (6):
- Cbr1l2 (carbonyl reductase 1 like 2): involved in, IDA PMID:16359670; IEA
- Cyp4f40 (cytochrome P450, family 4, subfamily f, polypeptide 40): involved in, ISO
- Cbr1l1 (carbonyl reductase 1 like 1): involved in, IDA PMID:16359670; IEA
- Cbr3 (carbonyl reductase 3): involved in, IDA PMID:18983987; IEA
- Cbr1l3 (carbonyl reductase 1 like 3): involved in, IEA
- Cbr1 (carbonyl reductase 1): involved in, IDA PMID:16359670; IEA

GO term: phylloquinone catabolic process
The chemical reactions and pathways resulting in the breakdown of phylloquinone, vitamin K1, a quinone-derived compound synthesized by green plants.
Identifier: GO:0042376
Synonyms: phylloquinone breakdown; phylloquinone catabolism; phylloquinone degradation; phytomenadione catabolic process; phytomenadione catabolism; phytonadione catabolic process
Parent terms: is a vitamin K catabolic process
